Organism: Homo sapiens
Source: miEAA, miRTarBase mature

microRNAs (4):
- hsa-miR-16-5p
- hsa-miR-193b-3p
- hsa-miR-30c-5p
- hsa-miR-92a-3p

microRNA set: HSPH1
